microRNA set: AGCAGUC
Species: Homo sapiens
Database: miEAA, miRBase Seed family mature

microRNAs (1):
hsa-miR-4274
